Organism: Mus musculus (genes given as human orthologs)
Source: Harmonizome dataset MPO Gene-Phenotype Associations
Set type: phenotype
Association: gene-phenotype associations from phenotyping studies of knockout mice
Measurement: association by various assays depending on phenotype

Genes (17):
- HOXB3 (homeobox B3)
- HOXD1 (homeobox D1)
- HOXD3 (homeobox D3)
- HOXD4 (homeobox D4)
- HYAL2 (hyaluronidase 2)
- MTF2 (metal response element binding transcription factor 2)
- NKX3-2 (NK3 homeobox 2)
- PAX1 (paired box 1)
- PCGF2 (polycomb group ring finger 2)
- PHC2 (polyhomeotic homolog 2)
- RAI1 (retinoic acid induced 1)
- RARA (retinoic acid receptor alpha)
- RARB (retinoic acid receptor beta)
- RARG (retinoic acid receptor gamma)
- SHH (sonic hedgehog signaling molecule)
- TBX15 (T-box transcription factor 15)
- TBXT (T-box transcription factor T)

Gene list: abnormal odontoid process morphology
any structural anomaly of the large protuberance that projects upward from the cervical axis, around which the cervical atlas rotates (Mammalian Phenotype Ontology, MP_0004659)
Link: http://www.informatics.jax.org/searches/Phat.cgi?id=MP:0004659
